PMC3145766-pone.0022856.s007.xlsx-Down-reg-overrep-bp-BINGO-Unnamed 115
Homo sapiens, Enrichr library Rummagene signatures

Study: PMC3145766
Set type: gene sets mined from supplementary tables of open-access papers
Resource: https://rummagene.com/

Labelled down (10):
CNPY2, GALNT1, ITM2C, KCNK6, MCM7, MCUB, MTFR2, PRORP, ZFP64, ZWINT
